# TG(18:3(9Z,12Z,15Z)/22:2(13Z,16Z)/o-18:0)

Organism: Homo sapiens
Source: Harmonizome dataset HMDB Metabolites of Enzymes
Set type: metabolite
Association: protein-metabolite associations by manual literature curation
Measurement: association by literature curation

Genes (34):
- APOA4 (apolipoprotein A4)
- LIPC (lipase C, hepatic type)
- LIPG (lipase G, endothelial type)
- PNPLA3 (patatin like domain 3, 1-acylglycerol-3-phosphate O-acyltransferase)
- LIPA (lipase A, lysosomal acid type)
- DGAT2 (diacylglycerol O-acyltransferase 2)
- APOA1 (apolipoprotein A1)
- PNLIPRP1 (pancreatic lipase related protein 1)
- APOB (apolipoprotein B)
- P4HB (prolyl 4-hydroxylase subunit beta)
- PLB1 (phospholipase B1)
- PNLIP (pancreatic lipase)
- CD36 (CD36 molecule (CD36 blood group))
- MOGAT1 (monoacylglycerol O-acyltransferase 1)
- APOE (apolipoprotein E)
- DGAT1 (diacylglycerol O-acyltransferase 1)
- MOGAT2 (monoacylglycerol O-acyltransferase 2)
- CPT1B (carnitine palmitoyltransferase 1B)
- LIPF (lipase F, gastric type)
- CPT1A (carnitine palmitoyltransferase 1A)
- PNPLA4 (patatin like domain 4, phospholipase and triacylglycerol lipase)
- LIPE (lipase E, hormone sensitive type)
- PNLIPRP2 (pancreatic lipase related protein 2 (gene/pseudogene))
- CPT2 (carnitine palmitoyltransferase 2)
- SLC27A1 (solute carrier family 27 member 1)
- MGLL (monoglyceride lipase)
- APOC3 (apolipoprotein C3)
- MTTP (microsomal triglyceride transfer protein)
- LPL (lipoprotein lipase)
- APOA5 (apolipoprotein A5)
- CEL (carboxyl ester lipase)
- MOGAT3 (monoacylglycerol O-acyltransferase 3)
- CES1 (carboxylesterase 1)
- CETP (cholesteryl ester transfer protein)

Link: http://www.hmdb.ca/metabolites/HMDB55294
